KIJK
Homo sapiens, Harmonizome dataset CCLE Cell Line Gene Mutation Profiles

cell line derived from haematopoietic_and_lymphoid_tissue (Cancer Cell Line Encyclopedia)

Set type: cell line
Association: gene-cell line associations by mutation of gene in cell line
Measurement: gene mutation by hybrid capture sequencing

Genes (114):
- INHBA (inhibin subunit beta A)
- HSP90B1 (heat shock protein 90 beta family member 1)
- CYFIP1 (cytoplasmic FMR1 interacting protein 1)
- IRAK2 (interleukin 1 receptor associated kinase 2)
- ALPK1 (alpha kinase 1)
- GUCY2C (guanylate cyclase 2C)
- TCL1A (TCL1 family AKT coactivator A)
- NCAM1 (neural cell adhesion molecule 1)
- STK38 (serine/threonine kinase 38)
- CAMKV (CaM kinase like vesicle associated)
- NUP214 (nucleoporin 214)
- NPR1 (natriuretic peptide receptor 1)
- SHC1 (SHC adaptor protein 1)
- FGFR3 (fibroblast growth factor receptor 3)
- NEK3 (NIMA related kinase 3)
- TYRO3 (TYRO3 protein tyrosine kinase)
- PLK4 (polo like kinase 4)
- FANCD2 (FA complementation group D2)
- LRP1B (LDL receptor related protein 1B)
- SCYL2 (SCY1 like pseudokinase 2)
- CIC (capicua transcriptional repressor)
- ADGRG4 (adhesion G protein-coupled receptor G4)
- UNC13C (unc-13 homolog C)
- DNAH8 (dynein axonemal heavy chain 8)
- FCRL4 (Fc receptor like 4)
- SULF1 (sulfatase 1)
- PAX3 (paired box 3)
- CREB3L2 (cAMP responsive element binding protein 3 like 2)
- FBN1 (fibrillin 1)
- AURKC (aurora kinase C)
- MAPKAPK3 (MAPK activated protein kinase 3)
- GRIA3 (glutamate ionotropic receptor AMPA type subunit 3)
- NRK (Nik related kinase)
- ILK (integrin linked kinase)
- TRIM33 (tripartite motif containing 33)
- FLI1 (Fli-1 proto-oncogene, ETS transcription factor)
- EPHA7 (EPH receptor A7)
- ZNF608 (zinc finger protein 608)
- PGGT1B (protein geranylgeranyltransferase type I subunit beta)
- TACC3 (transforming acidic coiled-coil containing protein 3)
- CYSLTR2 (cysteinyl leukotriene receptor 2)
- PDE4DIP (phosphodiesterase 4D interacting protein)
- DLL4 (delta like canonical Notch ligand 4)
- ACACA (acetyl-CoA carboxylase alpha)
- ITPR2 (inositol 1,4,5-trisphosphate receptor type 2)
- GAK (cyclin G associated kinase)
- PIK3C2A (phosphatidylinositol-4-phosphate 3-kinase catalytic subunit type 2 alpha)
- TNK2 (tyrosine kinase non receptor 2)
- RPTOR (regulatory associated protein of MTOR complex 1)
- RBBP8 (RB binding protein 8, endonuclease)
- CDC73 (cell division cycle 73)
- MET (MET proto-oncogene, receptor tyrosine kinase)
- SPEG (striated muscle enriched protein kinase)
- NEK2 (NIMA related kinase 2)
- PMS1 (PMS1 homolog 1, mismatch repair system component)
- NR1H2 (nuclear receptor subfamily 1 group H member 2)
- DYRK2 (dual specificity tyrosine phosphorylation regulated kinase 2)
- PRKDC (protein kinase, DNA-activated, catalytic subunit)
- ITGB4 (integrin subunit beta 4)
- NPRL2 (NPR2 like, GATOR1 complex subunit)
- RIOK3 (RIO kinase 3)
- TGFB2 (transforming growth factor beta 2)
- ADAM12 (ADAM metallopeptidase domain 12)
- EPHA6 (EPH receptor A6)
- FN1 (fibronectin 1)
- RBM15 (RNA binding motif protein 15)
- CYP27B1 (cytochrome P450 family 27 subfamily B member 1)
- HIF1A (hypoxia inducible factor 1 subunit alpha)
- VEGFC (vascular endothelial growth factor C)
- ADAM28 (ADAM metallopeptidase domain 28)
- JAK2 (Janus kinase 2)
- N4BP2 (NEDD4 binding protein 2)
- DYRK1A (dual specificity tyrosine phosphorylation regulated kinase 1A)
- RAPGEF2 (Rap guanine nucleotide exchange factor 2)
- IKBKE (inhibitor of nuclear factor kappa B kinase subunit epsilon)
- TNRC6B (trinucleotide repeat containing adaptor 6B)
- COQ8A (coenzyme Q8A)
- ETV1 (ETS variant transcription factor 1)
- NIN (ninein)
- FOXP1 (forkhead box P1)
- MAP3K14 (mitogen-activated protein kinase kinase kinase 14)
- AKAP12 (A-kinase anchoring protein 12)
- MYLK (myosin light chain kinase)
- TLK1 (tousled like kinase 1)
- MAML3 (mastermind like transcriptional coactivator 3)
- MECOM (MDS1 and EVI1 complex locus)
- SIK1 (salt inducible kinase 1)
- TEC (tec protein tyrosine kinase)
- STKLD1 (serine/threonine kinase like domain containing 1)
- MAP3K20 (mitogen-activated protein kinase kinase kinase 20)
- UBR5 (ubiquitin protein ligase E3 component n-recognin 5)
- UBE2O (ubiquitin conjugating enzyme E2 O)
- LAMA1 (laminin subunit alpha 1)
- BTG1 (BTG anti-proliferation factor 1)
- FLNC (filamin C)
- TTN (titin)
- SORL1 (sortilin related receptor 1)
- CTBP2 (C-terminal binding protein 2)
- HNF1A (HNF1 homeobox A)
- CEP43 (centrosomal protein 43)
- EIF3A (eukaryotic translation initiation factor 3 subunit A)
- EDN1 (endothelin 1)
- SLK (STE20 like kinase)
- AAK1 (AP2 associated kinase 1)
- CLTCL1 (clathrin heavy chain like 1)
- ASTN1 (astrotactin 1)
- NPM1 (nucleophosmin 1)
- CACNB2 (calcium voltage-gated channel auxiliary subunit beta 2)
- PREX2 (phosphatidylinositol-3,4,5-trisphosphate dependent Rac exchange factor 2)
- BUB1B (BUB1 mitotic checkpoint serine/threonine kinase B)
- PIP5K1A (phosphatidylinositol-4-phosphate 5-kinase type 1 alpha)
- AKAP9 (A-kinase anchoring protein 9)
- WNK4 (WNK lysine deficient protein kinase 4)
- MLLT3 (MLLT3 super elongation complex subunit)
